Gene set: Carbon Monoxide
Species: Homo sapiens
Database: Harmonizome dataset CTD Gene-Chemical Interactions
Description: A one-carbon compound in which the carbon is joined only to a single oxygen. It is a colourless, odourless, tasteless, toxic gas. (Chemical Entities of Biological Interest Ontology, CHEBI_17245)
Link: http://ctdbase.org/detail.go?type=chem&acc=D002248
Set type: chemical
Association: gene-chemical associations by manual literature curation
Measurement: association by literature curation

Genes (60):
ICAM1, HMOX2, BAD, GSK3B, CRP, ABCC2, CYP1A1, IL4, TNFRSF1B, FGB, HMOX1, IFNG, RELA, PTEN, AKT1, ADM, IL12B, POLG, IL6, VCAM1, CYP2E1, CAT, PPARGC1A, TNF, TFAM,
EGR1, XDH, KEAP1, IL10, CASP3, BIRC3, SOD2, ADIPOQ, EDN1, GSTT1, REL, SELP, NFKBIA, IL1B, CD86, MAPK14, PPARG, BCL2A1, BACH1, NRF1, AGT, IRF8, NOS2, PECAM1, SOD1,
NFE2L2, NDRG1, UCP2, GSTM1, NOS3, GPX4, EPO, GABPA, IL18, GATA4
